Organism: Mus musculus
Source: miEAA, miRTarBase mature

microRNAs (2):
mmu-miR-1192, mmu-miR-495-3p

microRNA set: Tlk2
